# Thymus-immature Natural Killer Cell

Organism: Homo sapiens
Source: Enrichr library Tabula Sapiens
Set type: marker genes of a cell type
Resource: https://tabula-sapiens-portal.ds.czbiohub.org/

Genes (100):
AREG, B2M, BTG1, CD69, CXCR4, DDX5, EEF1A1, EIF1, FAU, FOS, FOSB, GNLY, H3-3B, HLA-B, IER2, IL7R, JUN, JUND, MT-ATP6, MT-CO1, MT-CO2, MT-CO3, MT-CYB, MT-ND2, MT-ND3,
MT-ND4, MT-ND5, NACA, NFKBIA, PNRC1, PTMA, RACK1, RPL10A, RPL11, RPL12, RPL13A, RPL14, RPL15, RPL18, RPL18A, RPL19, RPL21, RPL23A, RPL26, RPL27A, RPL28, RPL29, RPL3, RPL30, RPL32,
RPL34, RPL35, RPL35A, RPL36, RPL37, RPL37A, RPL38, RPL39, RPL41, RPL5, RPL6, RPL7A, RPL8, RPL9, RPLP1, RPLP2, RPS11, RPS13, RPS14, RPS15, RPS15A, RPS16, RPS18, RPS19, RPS2,
RPS20, RPS21, RPS23, RPS24, RPS26, RPS27, RPS27A, RPS28, RPS29, RPS3, RPS3A, RPS4X, RPS6, RPS7, RPS8, RPS9, SRGN, TMSB10, TMSB4X, TNFAIP3, TPT1, TSC22D3, TXNIP, ZFP36, ZFP36L2
